Transcription factor: ZNF287 (zinc finger protein 287)
Species: Homo sapiens
Database: ChEA3, ARCHS4 co-expression library
Content: the 300 genes whose expression follows the factor's most closely across public RNA-seq samples

Co-expressed genes (300):
KLF18, SUN5, VTI1BP3, SERTAD4BP, ERICH5, PFN2, MLLT11, WSB1, GALT, RPS6P16, GET1, YWHAQ, CCNB1IP1P1, AP3M1, GSTA4, TAF9B, SCAPER, CPLANE2, SOX11, SRP9, SLC7A4, RO60, TUBA1A, GNG2, OR10U1P,
ATXN10, EID1, SEC11C, SSBP2, RCN2, DAP3P1, RAB18, HDAC2, TAF7, MARCHF6, VBP1, FNBP1L, AASDHPPT, EXOSC8, BEX4, MAGED1, MAGED4B, SS18L2P1, ANAPC13, CDH2, GAD2, MAGEH1, DUSP12, CCDC116, TUBB3,
ZNF589, PAM, MORF4L1, FZD3, NREP, TUSC3, SP3, CALM2, STMN1, ERCC6L2, SNRPN, DNM2, NFYA, UBR7, SYT4, TTC3, SGCE, PNMA1, CXADR, PCDHB2, MTMR6, ZDHHC6, PAIP2, TUBB2B, MSMO1,
TMSB15A, PCDHA6, ENPP5, SCG3, LRRC40, KLHL7, ZNF260, TERF2IP, ARID3C, ZNF737, HSPA8P20, ZNF813, PBX2, TCEAL8, OR6C6, SUPT6H, ZFAND6, ENTPD3, BEX1, ATAT1, KLHL9, CHMP4B, MACROH2A2, DAZAP1, FBXO21,
ZNF606, UPF1, VWA5A, CRMP1, CDY4P, NUDT11, MRFAP1L1, MINK1, HDGF, ZNF708, TSPAN3, SERINC1, VTA1, SCOC, MAP2, DDX5, TLN1, GDAP1, ATP6V1H, COPS8, SUMO2, APC, PKIA, TOX, ASB9,
EHBP1L1, PPP6R1, ZC4H2, MAPK10, REEP1, U2AF2, MYO9B, FEZ1, ATXN7L3, JPT1, HSBP1, INPPL1, FANCF, ST8SIA2, ZNF292, SCGN, PRKCSH, OGFR, IFT38, SLC30A8, PRTFDC1, CCDC90B, NECAP1, SKP1, FBRS,
DTD1, HACD3, CAPNS1, TMEM185AP1, BEX2, MGAT4B, GSPT2, PCSK1, PPP1R12C, ORMDL1, PSMD10, MAGED4, PNMA8A, HNRNPL, ITFG1, IER3IP1, DPYSL5, RARS2, ZNF254, ACIN1, ZBTB7B, GATAD2A, MOGS, ERO1B, BTBD17,
NBDY, UBE2V2, TSG101, CLUH, ERLEC1P1, DCC, RAB2A, BTF3L4, NELFB, SMARCE1, ZNF182, PRRC2A, ZC3H7B, BAG6, MAGED2, PPP2CA, SRRM2, ZMIZ2, INS, CEP170, MAFG, PABPC4, ORC3, PLEKHM2, NACC1,
ABHD18, RSBN1, RAB1A, HSDL1, EPHA3, CAPN15, CIC, TCEAL7, NKIRAS1, SPAG16, GABARAPL2, KMT2B, PPP1R9B, MPHOSPH9, HNRNPUL2, SERF1A, NAP1L3, HTATSF1, GPHN, KMT2D, SKA2, SCG5, PJA1, CNOT7, SCAMP1,
SBNO2, INF2, RRBP1, MORF4L2, ZNF138, MARK2, PAK3, LASP1, ZC2HC1A, RPS6KA4, POGLUT1, TMEM60, DZIP3, GSK3A, ISCA2, PLCB3, CSNK1G2, WNK3, BLCAP, MRPL42, STAT6, RBM18, ELF4, B4GALT5, NCOR2,
RTN3, RCC2, G6PC2, ARHGEF2, NOP9, MTX2, TP53RK, SARAF, SNX19P2, RAPGEF1, TMEM259, ARL1, ZFAND5, GRINA, ENPP7P1, MAP3K11, ARL3, FXYD6, SLC25A6P5, TMEM35A, TRIM36, SPDYE4, TAF1A, SH3BP5L, LAMP1,
ZNF598, KIAA2013, REXO1, TRIM25, DIAPH1, DPYSL2, MTRNR2L12, ATL1, KDM2A, EIF4G1, FOSL2, ANKRD46, ESYT2, SYMPK, NOVA1, TAGLN3, GNB1, UBE2E3, SNRNP70, ZNF772, DCTN6, DVL1, TMEM128, ATP6V1D, FBRSL1
